FBXL19 (F-box and leucine rich repeat protein 19)
Homo sapiens, ChEA3 tissue library, urinary

Content: genes co-expressed with the factor in samples of this tissue

Co-expressed genes (300):
MAZ, ZNF282, POLD1, HMX1, NKX3-2, ZNF787, CASKIN1, CAPN15, FZD9, SCAF1, DHX37, TIGD5, PRR7, DUS3L, FBRS, EPHA8, CERS1, ADAT3, IRF2BP1, AXIN1, LRFN1, SETD1A, FOXD1, DDX54, FOXO3B,
MAPK8IP2, FOXB1, RBM10, ZNF598, TELO2, MBD3, ZNF574, PELP1, UTF1, PRR12, GBX2, TBL3, KRT18P17, DNAAF5, XRCC3, TCF3, ZNF703, DVL1, CTD-2033A16.2, CTU1, CSK, DHX34, LMTK1, ISL2, NOC2L,
DPF1, ARHGDIA, ZNF646, GPSM1, GRK6, CDT1, PRRC2A, DHX30, FEV, EN2, DOT1L, TRIM28, YY1, KHSRP, SMIM45, PANK4, GEMIN4, HCFC1, LLGL1, ZC3H4, LBX1, LRP3, MAP3K10, GSC2, NACC1,
ADAM11, RBM20, SENP3, AC002310.13, SKOR1, AC002310.11, PRR18, RP11-424C20.2, SKI, PRMT2IP, SPINDOC, CTB-50L17.10, EDC4, KCNJ4, UBE2O, BHLHA9, SBF1, DLX4, RNF40, POLRMT, PKD1P6, SP9, ARMC5, MYBBP1A, AGAP3,
STRN4, ABHD17A, ZNF807P, JPH3, STK11, HES4, EDC3, HIC2, MANEAL, PPP4C, PIEZO1P2, GRIN3B, CBX2, AJM1, MNX1, ATF4P4, KSR1P1, CSNK1G2, FBRSL1, U2AF2, AC009299.5, NPAS1, DAXX, FRAT1, RAVER1,
GNG13, HMGB1P48, RP11-274J15.2, ZNF74, ANKRD13B, PLK1, CEP57L1P1, GBX1, KDM5C, APC2, INSM1, AC127383.1, TTLL12, HNRNPFP1, ARHGAP39, UBL4B, RP6-186E3.1, SCRIB, RPS2P52, AC129492.1, NTN3, ATP1A3, URB2, WDR24, RPL4P5,
RP5-1128N12.2, SEPTIN7P4, ZNF865, RP11-552E4.2, REXO1, PKNOX2, TMEM201, RP11-166J5.1, ESRRAP1, TBC1D10B, KRT18P42, AC006538.4, ZFP64P1, ACTG1P16, AL050303.12, FAM90A8, NELFB, CBARP, HNRNPCL3, SAMD1, NKX2-5, RP11-296L22.7, POM121L3P, MED24, H2AX,
E2F1, EIF4A1P7, CFAP119, MARK2P9, POM121L8P, ADIPOR1P2, SEPTIN7P5, MEN1, MTA1, WIZ, FRMD8P1, THOP1, ATXN7L3, CDX2, RP5-827C21.1, ZNF768, PHF13, UHRF1, FAM90A16, PAGR1, RNPS1P1, BCAR1P1, ZNF48, NUTF2P8, ATP13A2,
ZBTB12, TAF5L, BRSK2, GTPBP3, TLX3, MED26, B3GALT6, RP11-356O22.4, GTF3C5, CCT6P4, NHP2P2, LMNB2, ZNF316, KIF7, TMEM240, FXR2, RPL5P7, RP11-496I2.4, MCM2, PAK4, HOMER2P2, RGS9BP, NBPF17P, AC002069.5, NBPF13P,
BCORL1, RPL7AP73, ZNF512B, HASPIN, FEM1AP1, WNT11, ZNF687, WNK2, RBM15B, SUV39H1, CCNF, XRCC6P2, ZNF777, CIC, POLG, RP11-51L5.3, FASTK, RP11-41L14.1, RP11-2C24.5, RP11-713C19.2, REEP2, KRT18P25, LPCAT2BP, CHAF1A, DVL2,
SLC25A1P3, FBXL14, FAM90A9, NUP210P1, KIF26A, FKBP4P6, RP11-227D13.2, AMH, RECQL4, CHTF18, RP3-469D22.1, KIF22, GBP1P1, AARS2, HSPA8P8, HOXA11, GJD2, ZNF629, PRPF19, NAT14, TNRC18, SNAPC4, RP11-296P7.4, FAM171A2, RNF126,
KCNJ18, KATNB1, ZNF579, FRG2EP, FAM90A14, MCM7, ZNF296, ALG1L14P, SDK2, EEF1A1P2, LHX2, INTS5, BICC1, BCLAF1P1, TAOK2, NXT1P1, TOMM40, RP11-463C8.4, MKNK2P1, CTB-33G10.1, HCN2, FRAT2, INCENP, RP11-565P22.6, GTF3C1
